Organism: Dictyostelium discoideum
Source: Gene Ontology annotations
Aspect: molecular function
Evidence codes: IEA electronic annotation

Genes annotated directly (1):
- ndrJ (class II ribonucleoside reductase): enables, IEA

GO term: ribonucleoside-triphosphate reductase (thioredoxin) activity
Catalysis of the reaction: [thioredoxin]-disulfide + a 2'-deoxyribonucleoside 5'-triphosphate + H2O = [thioredoxin]-dithiol + a ribonucleoside 5'-triphosphate.
Identifier: GO:0008998
Synonyms: ribonucleoside-triphosphate reductase activity
Parent terms: is a oxidoreductase activity, acting on CH or CH2 groups, disulfide as acceptor
